H4C8 (Homo sapiens): relations recorded in curated interaction databases (part 3 of 3)

H4C8 interacts with RIN3 (IntAct/BioGRID) [PMID 32552912]; RING1 (BioGRID) [PMID 30804502]; RIOK1 (BIND/BioGRID) [PMID 15688035, 21081503]; RMI1 (BioGRID) [PMID 30804502]; RMI2 (BioGRID) [PMID 30804502]; RNF113A (BioGRID) [PMID 35819319]; RNF123 (BioGRID) [PMID 29676528]; RNF168 (BioGRID) [PMID 30804502]; RNF169 (BioGRID) [PMID 30804502]; RNF2 (BioGRID) [PMID 21596310, 24457600, 30804502]; RNF20 (BioGRID) [PMID 21443952, 30804502]; RNF208 (BioGRID) [PMID 31862882]; RNF4 (BioGRID) [PMID 29180619, 32521226]; RNF40 (BioGRID) [PMID 30804502]; RNF8 (BioGRID) [PMID 35831895]; RNGTT (BIND) [PMID 15688035]; RNLS (IntAct) [PMID 30456273]; RNPS1 (BioGRID) [PMID 30804502]; RO60 (BioGRID) [PMID 22863883]; RPA1 (BioGRID) [PMID 27248496, 30804502]; RPA2 (BioGRID) [PMID 27248496, 30804502]; RPA3 (BioGRID) [PMID 27248496, 30804502]; RPL10 (BioGRID) [PMID 30804502]; RPL10A (BioGRID) [PMID 30804502]; RPL11 (BioGRID) [PMID 30804502].
H4C8 interacts with RPL12 (BioGRID) [PMID 30804502]; RPL13 (BioGRID) [PMID 30804502]; RPL13A (BioGRID) [PMID 30804502]; RPL14 (BioGRID) [PMID 30804502]; RPL15 (BioGRID) [PMID 30804502]; RPL17 (BioGRID) [PMID 30804502]; RPL18 (BioGRID) [PMID 30804502]; RPL18A (BioGRID) [PMID 30804502]; RPL19 (BioGRID) [PMID 30804502]; RPL21 (BioGRID) [PMID 30804502]; RPL22 (BioGRID) [PMID 30804502]; RPL23 (BioGRID) [PMID 30804502]; RPL23A (BIND/BioGRID) [PMID 15688037, 30804502]; RPL24 (BioGRID) [PMID 22863883, 30804502]; RPL26 (BioGRID) [PMID 30804502]; RPL27 (BioGRID) [PMID 30804502]; RPL27A (BioGRID) [PMID 30804502]; RPL28 (BioGRID) [PMID 30804502]; RPL29 (BioGRID) [PMID 30804502]; RPL3 (BioGRID) [PMID 30804502]; RPL31 (BioGRID) [PMID 30804502]; RPL32 (BioGRID) [PMID 30804502]; RPL34 (BioGRID) [PMID 30804502]; RPL35 (BioGRID) [PMID 30804502]; RPL35A (BioGRID) [PMID 30804502].
H4C8 interacts with RPL36 (BioGRID) [PMID 30804502]; RPL36A (BioGRID) [PMID 30804502]; RPL38 (BioGRID) [PMID 30804502]; RPL39 (BIND) [PMID 15688035]; RPL4 (BioGRID) [PMID 30804502]; RPL5 (BioGRID) [PMID 30804502]; RPL6 (BioGRID) [PMID 30598506, 30804502]; RPL7 (BioGRID) [PMID 30804502]; RPL7A (BioGRID) [PMID 30804502]; RPL7L1 (BioGRID) [PMID 30804502]; RPL8 (BioGRID) [PMID 30804502]; RPLP1 (BioGRID) [PMID 30804502]; RPLP2 (BioGRID) [PMID 30804502]; RPN1 (BioGRID) [PMID 30804502]; RPN2 (BioGRID) [PMID 30804502, 34079125]; RPP38 (BioGRID) [PMID 30804502]; RPRD1B (BioGRID) [PMID 27248496, 30804502]; RPRD2 (BioGRID) [PMID 30804502]; RPS10 (BioGRID) [PMID 30804502]; RPS11 (BioGRID) [PMID 30804502]; RPS12 (BioGRID) [PMID 30804502]; RPS13 (BioGRID) [PMID 30804502]; RPS14 (BioGRID) [PMID 30804502]; RPS15 (BioGRID) [PMID 33961781]; RPS16 (DIP) [PMID 26751069].
H4C8 interacts with RPS17 (BioGRID) [PMID 30804502]; RPS18 (BioGRID) [PMID 30804502]; RPS19 (BioGRID) [PMID 30804502]; RPS2 (BioGRID) [PMID 30804502]; RPS20 (BioGRID) [PMID 30804502]; RPS23 (BioGRID) [PMID 30804502]; RPS25 (BioGRID) [PMID 30804502]; RPS27A (IntAct/BioGRID) [PMID 24502978, 30021884, 30804502]; RPS28 (BioGRID) [PMID 30804502]; RPS3A (IntAct/BioGRID) [PMID 30021884, 30804502]; RPS4X (BioGRID) [PMID 30804502]; RPS5 (BioGRID) [PMID 30804502]; RPS6 (BioGRID) [PMID 30804502]; RPS6KA3 (IntAct/BioGRID) [PMID 31980649]; RPS6KA5 (BioGRID) [PMID 15010469]; RPS7 (BioGRID) [PMID 30804502]; RPS8 (BioGRID) [PMID 30804502]; RRBP1 (BioGRID) [PMID 27248496, 30804502]; RREB1 (BioGRID) [PMID 30804502]; RRM2B (BIND) [PMID 15765097]; RRP1 (BioGRID) [PMID 27248496, 30804502]; RRP12 (BioGRID) [PMID 27248496, 30804502]; RRP15 (BioGRID) [PMID 30804502]; RRP1B (IntAct/BioGRID) [PMID 19710015, 30804502]; RRP7A (BioGRID) [PMID 30804502].
H4C8 interacts with RRP8 (BioGRID) [PMID 30804502]; RRP9 (BioGRID) [PMID 30804502]; RSF1 (BioGRID) [PMID 28855339, 35831314]; RSL1D1 (BioGRID) [PMID 30804502]; RSL24D1 (BioGRID) [PMID 30804502]; RSRC1 (BioGRID) [PMID 30804502]; RTCB (BioGRID) [PMID 27248496, 30804502]; RTN1 (BioGRID) [PMID 33961781]; RTRAF (BioGRID) [PMID 27248496]; RUFY1 (BioGRID) [PMID 36282215]; RUNX1 (BioGRID) [PMID 30804502]; RUVBL1 (IntAct/BioGRID) [PMID 24463511, 29643506, 30804502]; RUVBL2 (IntAct/BioGRID) [PMID 24463511, 29643506, 30804502, 35271311]; RYBP (BioGRID) [PMID 30804502]; SAFB (BioGRID) [PMID 30804502]; SAFB2 (BioGRID) [PMID 30804502]; SAMD1 (BioGRID) [PMID 30804502]; SAMD4A (BioGRID) [PMID 30804502]; SAP130 (BioGRID) [PMID 30804502]; SAP18 (BioGRID) [PMID 30804502]; SAP30 (BioGRID) [PMID 30804502]; SAP30BP (BioGRID) [PMID 30804502]; SAP30L (BioGRID) [PMID 30804502]; SAR1A (BioGRID) [PMID 35844135]; SART1 (BioGRID) [PMID 30804502].
H4C8 interacts with SCAF1 (BioGRID) [PMID 30804502]; SCAF11 (BioGRID) [PMID 30804502]; SCAF4 (BioGRID) [PMID 30804502]; SCARA5 (BIND) [PMID 15765097]; SCD (BioGRID) [PMID 30804502]; SCHIP1 (BIND) [PMID 15688037]; SCML2 (BioGRID) [PMID 27248496, 30804502]; SDCBP (BioGRID) [PMID 30804502]; SEC22B (BioGRID) [PMID 30804502]; SEC23A (BioGRID) [PMID 22863883]; SEC24C (BioGRID) [PMID 27248496]; SEC61B (BioGRID) [PMID 30804502]; SEC63 (BIND) [PMID 15688035]; SEH1L (BioGRID) [PMID 30804502]; SENP2 (BioGRID) [PMID 29969578]; SENP3 (BioGRID) [PMID 30804502]; SEPTIN7 (BioGRID) [PMID 27248496]; SET (BioGRID) [PMID 11163245]; SETD1A (BioGRID) [PMID 27248496]; SETD2 (BioGRID) [PMID 30804502]; SETD7 (BioGRID) [PMID 11779497, 15525938]; SETDB1 (IntAct/BioGRID) [PMID 11959841, 32814053]; SETX (BioGRID) [PMID 30804502]; SF1 (BioGRID) [PMID 22863883, 30804502]; SF3A1 (BioGRID) [PMID 30804502].
H4C8 interacts with SF3A2 (BioGRID) [PMID 30804502]; SF3A3 (BioGRID) [PMID 30804502]; SF3B1 (BioGRID) [PMID 30804502]; SF3B2 (BioGRID) [PMID 30804502]; SF3B3 (IntAct/BioGRID) [PMID 24502978, 30804502]; SF3B4 (BioGRID) [PMID 30804502]; SF3B5 (BioGRID) [PMID 30804502]; SFMBT1 (IntAct/BioGRID) [PMID 17599839, 30804502]; SFPQ (BioGRID) [PMID 30804502]; SFSWAP (BioGRID) [PMID 30804502]; SGF29 (BioGRID) [PMID 30804502]; SGK1 (BIND) [PMID 15688035]; SHANK1 (IntAct/BioGRID) [PMID 30021884]; SHMT1 (BioGRID) [PMID 22863883]; SHPRH (IntAct/BioGRID) [PMID 28514442, 31434570, 33961781]; SHQ1 (BIND) [PMID 15688037]; SIAH1 (IntAct/BioGRID) [PMID 25416956]; SIN3A (BioGRID) [PMID 27248496, 30804502]; SIN3B (BioGRID) [PMID 30804502]; SINHCAF (BioGRID) [PMID 22865885, 30804502]; SIRT1 (BIND) [PMID 15469825]; SIRT2 (IntAct) [PMID 21081649]; SIRT3 (BioGRID) [PMID 31108370]; SIRT6 (BioGRID) [PMID 33961781, 34244565]; SIRT7 (BioGRID) [PMID 16618798, 30804502].
H4C8 interacts with SIX2 (BioGRID) [PMID 30804502]; SIX4 (BioGRID) [PMID 30804502]; SKI (BioGRID) [PMID 30804502]; SKIL (BioGRID) [PMID 30804502]; SKOR1 (IntAct) [PMID 24502978]; SKP1 (BioGRID) [PMID 27248496, 30804502]; SLC16A11 (IntAct) [PMID 28666119]; SLC25A3 (BioGRID) [PMID 30804502]; SLC25A4 (BioGRID) [PMID 30804502]; SLC25A5 (IntAct/BioGRID) [PMID 24502978, 30804502]; SLC25A6 (BioGRID) [PMID 30804502]; SLC27A2 (BioGRID) [PMID 30804502]; SLC27A4 (BioGRID) [PMID 30804502]; SLC37A1 (BIND) [PMID 15345777]; SLC7A5 (BioGRID) [PMID 30804502]; SLF1 (BioGRID) [PMID 30804502]; SLF2 (BioGRID) [PMID 30804502]; SLFN11 (BioGRID) [PMID 33536335]; SLFN5 (BioGRID) [PMID 30804502]; SLTM (BioGRID) [PMID 30804502]; SLX9 (BioGRID) [PMID 30804502]; SMAD4 (BioGRID) [PMID 30804502]; SMARCA4 (BioGRID) [PMID 17274598, 30804502]; SMARCA5 (IntAct/BioGRID) [PMID 11691835, 16917504, 27248496, 30804502]; SMARCB1 (IntAct/BioGRID) [PMID 27248496, 30804502, 31759698].
H4C8 interacts with SMARCC1 (BioGRID) [PMID 30804502]; SMARCD1 (BioGRID) [PMID 27248496]; SMARCE1 (BioGRID) [PMID 30804502]; SMC1A (BioGRID) [PMID 30804502]; SMC2 (BioGRID) [PMID 30804502]; SMC4 (BioGRID) [PMID 27248496]; SMCHD1 (BioGRID) [PMID 27248496, 30804502]; SMN1 (BioGRID) [PMID 19928837, 30804502]; SMN2 (BioGRID) [PMID 19928837, 30804502]; SMNDC1 (BioGRID) [PMID 30804502]; SMU1 (BioGRID) [PMID 30804502]; SMYD3 (IntAct/BioGRID) [PMID 24981860]; SNIP1 (BioGRID) [PMID 30804502]; SNRNP200 (BioGRID) [PMID 30804502]; SNRNP27 (BioGRID) [PMID 30804502]; SNRNP40 (BioGRID) [PMID 30804502, 37689310]; SNRNP70 (BioGRID) [PMID 30804502]; SNRPA (BioGRID) [PMID 30804502]; SNRPA1 (BioGRID) [PMID 30804502]; SNRPB2 (BioGRID) [PMID 30804502]; SNRPC (BioGRID) [PMID 30804502]; SNRPD1 (BioGRID) [PMID 30804502]; SNRPD2 (BioGRID) [PMID 30804502]; SNRPD3 (BioGRID) [PMID 27248496, 30804502]; SNRPE (BioGRID) [PMID 30804502].
H4C8 interacts with SNRPF (BIND/BioGRID) [PMID 15616580, 30804502]; SNRPG (BioGRID) [PMID 30804502]; SNRPN (BioGRID) [PMID 27248496, 30804502]; SNU13 (BioGRID) [PMID 30804502]; SNW1 (BioGRID) [PMID 30804502]; SNX3 (BIND) [PMID 15688035]; SOAT1 (BioGRID) [PMID 30804502]; SOAT2 (BIND) [PMID 15616580]; SOD1 (BIND) [PMID 15345777]; SON (BioGRID) [PMID 30804502]; SP1 (BIND/BioGRID) [PMID 15616580, 30804502]; SP110 (BioGRID) [PMID 30804502]; SP2 (BioGRID) [PMID 30804502]; SPCS2 (BioGRID) [PMID 30804502]; SPDL1 (BioGRID) [PMID 30258100]; SPEN (BioGRID) [PMID 30804502]; SPHK1 (IntAct) [PMID 24759103]; SPOP (BioGRID) [PMID 32905556]; SPRTN (BioGRID) [PMID 33567341]; SPTA1 (BioGRID) [PMID 30804502]; SPTAN1 (BioGRID) [PMID 27248496]; SPTBN1 (BioGRID) [PMID 27248496]; SPTY2D1 (BioGRID) [PMID 30804502, 33961781]; SQOR (BioGRID) [PMID 30804502]; SRBD1 (BioGRID) [PMID 30804502].
H4C8 interacts with SRC (BioGRID) [PMID 33961781]; SRCAP (IntAct/BioGRID) [PMID 24463511, 27248496, 30804502]; SREBF1 (BioGRID) [PMID 30804502]; SRFBP1 (BioGRID) [PMID 30804502]; SRP14 (BioGRID) [PMID 30804502]; SRP72 (BioGRID) [PMID 27248496]; SRP9 (BioGRID) [PMID 30804502]; SRPRA (BioGRID) [PMID 30804502]; SRPRB (BioGRID) [PMID 30804502]; SRRM1 (BioGRID) [PMID 30804502]; SRRM2 (BioGRID) [PMID 30804502]; SRRT (BioGRID) [PMID 30804502]; SRSF1 (BioGRID) [PMID 30804502]; SRSF10 (BioGRID) [PMID 30804502]; SRSF11 (BioGRID) [PMID 30804502]; SRSF2 (BioGRID) [PMID 30804502]; SRSF3 (BioGRID) [PMID 30804502]; SRSF4 (BioGRID) [PMID 30804502]; SRSF5 (BioGRID) [PMID 30804502]; SRSF6 (BioGRID) [PMID 30804502]; SRSF7 (BioGRID) [PMID 30804502]; SRSF8 (BioGRID) [PMID 30804502]; SRSF9 (BioGRID) [PMID 30804502]; SS18L2 (BioGRID) [PMID 30804502]; SSB (BioGRID) [PMID 27248496, 35831314].
H4C8 interacts with SSBP1 (IntAct/BioGRID) [PMID 22453275, 27248496]; SSR1 (BioGRID) [PMID 34079125]; SSR3 (BIND/BioGRID) [PMID 15688037, 30804502]; SSRP1 (IntAct/BioGRID) [PMID 21969370, 24463511, 28514442, 30804502, 33961781, 35271311 and 1 more]; STAG2 (BioGRID) [PMID 27248496, 30804502]; STAR (BIND) [PMID 15765097]; STAU1 (BioGRID) [PMID 30948266]; STEEP1 (BioGRID) [PMID 30804502]; STOM (BioGRID) [PMID 30804502]; STT3B (BioGRID) [PMID 30804502]; SUB1 (BioGRID) [PMID 30804502]; SUCO (IntAct/BioGRID) [PMID 30021884]; SUDS3 (BioGRID) [PMID 30804502]; SUMO1 (BioGRID) [PMID 30804502]; SUMO3 (BioGRID) [PMID 30804502]; SUN2 (BioGRID) [PMID 30804502]; SUPT16H (IntAct/BioGRID) [PMID 24463511, 27248496, 28514442, 30804502, 33961781, 35320725 and 1 more]; SUPT20H (BioGRID) [PMID 30804502]; SUPT3H (BioGRID) [PMID 30804502]; SUPT5H (BioGRID) [PMID 30804502]; SUPT6H (BioGRID) [PMID 30804502]; SUPT7L (BioGRID) [PMID 30804502]; SURF6 (BioGRID) [PMID 30804502]; SUZ12 (BioGRID) [PMID 24457600, 27248496, 30804502]; SVIL (IntAct/BioGRID) [PMID 30021884].
H4C8 interacts with SYDE2 (IntAct/BioGRID) [PMID 30021884]; SYF2 (BioGRID) [PMID 30804502]; SYMPK (BioGRID) [PMID 30804502]; SYNCRIP (BioGRID) [PMID 27248496, 30804502]; SYNE3 (BioGRID) [PMID 34079125]; SYNJ1 (BIND) [PMID 15345777]; TADA2A (BioGRID) [PMID 30804502]; TADA2B (BioGRID) [PMID 30804502]; TADA3 (BIND/BioGRID) [PMID 15688037, 30804502]; TAF1 (BioGRID) [PMID 14731392, 20393127, 27248496, 34056863]; TAF10 (BioGRID) [PMID 30804502]; TAF12 (DIP/BioGRID) [PMID 8598932, 30804502]; TAF15 (BioGRID) [PMID 8598932, 30804502]; TAF1A (BioGRID) [PMID 11163245, 15136563]; TAF1B (BioGRID) [PMID 15136563, 17179179]; TAF1C (BioGRID) [PMID 30804502]; TAF1L (BioGRID) [PMID 30804502]; TAF3 (BioGRID) [PMID 17884155]; TAF4 (BioGRID) [PMID 30804502]; TAF5 (BioGRID) [PMID 27248496, 30804502]; TAF5L (BioGRID) [PMID 30804502]; TAF6 (BioGRID) [PMID 27248496, 30804502]; TAF6L (BioGRID) [PMID 30804502]; TAF7 (BioGRID) [PMID 30804502]; TAF9 (DIP/BioGRID) [PMID 8598932, 30804502].
H4C8 interacts with TAF9B (BioGRID) [PMID 30804502]; TAPBP (BioGRID) [PMID 30804502]; TARDBP (BioGRID) [PMID 30804502]; TASOR (BioGRID) [PMID 30804502]; TBC1D1 (BIND) [PMID 15616580]; TBC1D10B (BioGRID) [PMID 27248496]; TBCD (IntAct/BioGRID) [PMID 30021884]; TBK1 (BioGRID) [PMID 37506885]; TBL1X (BIND/BioGRID) [PMID 12628926, 15601853, 30804502]; TBL1XR1 (BIND/BioGRID) [PMID 12628926, 30804502]; TBL2 (BioGRID) [PMID 30804502]; TBL3 (BioGRID) [PMID 30804502]; TBRG1 (BioGRID) [PMID 30804502]; TBX3 (BIND/BioGRID) [PMID 15616580, 30804502]; TBX5 (BioGRID) [PMID 35182466]; TCERG1 (BioGRID) [PMID 30804502]; TCF19 (BioGRID) [PMID 29042441]; TCF20 (BioGRID) [PMID 27248496, 30804502]; TCF3 (BioGRID) [PMID 30804502]; TCF7L2 (BioGRID) [PMID 30804502]; TCOF1 (BioGRID) [PMID 30804502]; TEAD1 (BioGRID) [PMID 30804502]; TEAD3 (BioGRID) [PMID 30804502]; TECR (BioGRID) [PMID 30804502]; TERF1 (BioGRID) [PMID 30804502].
H4C8 interacts with TERF2 (BioGRID) [PMID 30804502]; TERF2IP (IntAct/BioGRID) [PMID 21044950, 30804502]; TET3 (BioGRID) [PMID 30804502]; TEX101 (IntAct/BioGRID) [PMID 30097533]; TFAM (IntAct/BioGRID) [PMID 22453275, 30804502]; TFAP2A (BioGRID) [PMID 30804502]; TFAP2C (BioGRID) [PMID 30804502]; TFAP2D (BioGRID) [PMID 30804502]; TFAP4 (BioGRID) [PMID 30804502]; TFCP2 (BioGRID) [PMID 30804502, 31501420]; TFE3 (BioGRID) [PMID 30804502]; TFEB (BIND/BioGRID) [PMID 15688035, 30804502]; TFF1 (BIND) [PMID 15019994, 15345777]; TFIP11 (BioGRID) [PMID 30804502]; TFPT (BioGRID) [PMID 30804502]; TGFBR2 (BIND/IntAct) [PMID 15688037, 19088080]; TGOLN2 (BioGRID) [PMID 35696571]; THAP1 (BioGRID) [PMID 30804502]; THAP4 (BioGRID) [PMID 30804502]; THAP7 (BioGRID) [PMID 15561719]; THBS3 (BIND) [PMID 15765097]; THEM6 (BioGRID) [PMID 30804502]; THOC1 (BioGRID) [PMID 30804502]; THOC2 (BioGRID) [PMID 30804502]; THOC3 (BioGRID) [PMID 30804502].
H4C8 interacts with THOC5 (BioGRID) [PMID 30804502]; THOC6 (BioGRID) [PMID 30804502]; THOC7 (BioGRID) [PMID 30804502]; THRAP3 (BioGRID) [PMID 30804502]; TICRR (BioGRID) [PMID 30804502]; TIGD2 (BioGRID) [PMID 30804502]; TIGD5 (BioGRID) [PMID 30804502]; TIMM13 (BioGRID) [PMID 27248496, 30804502]; TIMM50 (BioGRID) [PMID 30804502]; TIMM8A (BioGRID) [PMID 30804502]; TIMM8B (BioGRID) [PMID 30804502]; TIMM9 (BioGRID) [PMID 30804502]; TINF2 (BioGRID) [PMID 30804502]; TJP1 (BioGRID) [PMID 27248496]; TKT (BioGRID) [PMID 27248496]; TLE1 (IntAct) [PMID 24596249]; TLE3 (BioGRID) [PMID 28689657]; TLX3 (BioGRID) [PMID 30804502]; TM4SF4 (BIND) [PMID 15688037]; TMA16 (BioGRID) [PMID 30804502]; TMEM109 (BioGRID) [PMID 30804502]; TMEM201 (BioGRID) [PMID 30804502]; TMEM209 (BioGRID) [PMID 30804502]; TMEM214 (BioGRID) [PMID 30804502]; TMEM237 (BioGRID) [PMID 30804502].
H4C8 interacts with TMEM33 (BioGRID) [PMID 30804502]; TMEM41B (BioGRID) [PMID 30804502]; TMEM50B (BIND) [PMID 15345777]; TMF1 (IntAct) [PMID 24502978]; TMOD1 (BioGRID) [PMID 33961781]; TMPO (BioGRID) [PMID 28902428, 30804502]; TMTC3 (BioGRID) [PMID 30804502]; TNF (BIND) [PMID 15688035]; TNFAIP3 (BIND) [PMID 15688035]; TNFRSF10B (BIND) [PMID 15765097]; TNFRSF1A (IntAct) [PMID 14743216]; TNPO2 (BioGRID) [PMID 27248496]; TOMM70 (IntAct) [PMID 36217030]; TONSL (IntAct/BioGRID) [PMID 27248496, 28514442, 30804502, 33961781]; TOP1 (BioGRID) [PMID 30804502]; TOP2A (BioGRID) [PMID 27248496, 30804502, 35271311]; TOP2B (BioGRID) [PMID 30804502]; TOP3A (BioGRID) [PMID 30804502]; TOPBP1 (BIND/BioGRID) [PMID 15688037, 24239288, 30804502]; TOR1AIP1 (BioGRID) [PMID 30804502]; TOX4 (BioGRID) [PMID 30804502]; TP53 (BioGRID) [PMID 32807901]; TP53BP1 (IntAct/DIP/BioGRID) [PMID 16415788, 17190600, 22373579, 23377543, 23760478, 25579814 and 4 more]; TP53INP1 (BIND) [PMID 15765097]; TPT1 (IntAct) [PMID 27607350].
H4C8 interacts with TPX2 (BioGRID) [PMID 30804502]; TRA2A (BioGRID) [PMID 30804502]; TRA2B (BioGRID) [PMID 30804502]; TRAM1 (BioGRID) [PMID 30804502]; TRERF1 (BIND) [PMID 15688035]; TREX1 (BIND/BioGRID) [PMID 15688037, 30804502]; TRIM23 (BioGRID) [PMID 35844135]; TRIM24 (IntAct/DIP/BioGRID) [PMID 21164480, 21531907, 31753913]; TRIM25 (IntAct) [PMID 22810585]; TRIM27 (BioGRID) [PMID 30804502]; TRIM28 (DIP/BioGRID) [PMID 21531907, 30804502, 32402252]; TRIM29 (BioGRID) [PMID 26095369, 26381412]; TRIM31 (BioGRID) [PMID 34650049]; TRIM33 (DIP) [PMID 21531907]; TRIM37 (BioGRID) [PMID 33194618]; TRIM55 (BIND) [PMID 15765097]; TRIM67 (BioGRID) [PMID 36215168]; TRIP12 (BioGRID) [PMID 27248496, 30804502]; TRIP4 (BioGRID) [PMID 27684187]; TRMT112 (BioGRID) [PMID 30804502]; TRRAP (IntAct/BioGRID) [PMID 24463511, 27248496, 30804502]; TSPYL1 (BioGRID) [PMID 27248496]; TSPYL5 (IntAct/BioGRID) [PMID 24981860, 35772497]; TTC1 (BioGRID) [PMID 22863883]; TTF1 (BioGRID) [PMID 30804502].
H4C8 interacts with TTF2 (BioGRID) [PMID 30804502]; TTN (BioGRID) [PMID 30804502]; TUBA1A (BioGRID) [PMID 30804502]; TUBA1C (BioGRID) [PMID 27248496, 35831314]; TUBA3C (IntAct/BioGRID) [PMID 28514442]; TUBA3D (IntAct) [PMID 28514442]; TUBB (BioGRID) [PMID 27248496]; TUBB2A (BioGRID) [PMID 30804502]; TUBB4B (BioGRID) [PMID 27248496, 30804502, 35831314]; TUBB8 (BioGRID) [PMID 30804502]; TUBG1 (BioGRID) [PMID 23443559, 27248496]; TWIST1 (IntAct) [PMID 21983900, 24525235]; U2AF1 (BioGRID) [PMID 27248496, 30804502]; U2AF2 (BioGRID) [PMID 27248496, 30804502]; U2SURP (BioGRID) [PMID 27248496, 30804502]; UBA1 (BioGRID) [PMID 27248496]; UBA52 (IntAct/BioGRID) [PMID 30021884]; UBB (BioGRID) [PMID 30021884]; UBC (BioGRID) [PMID 30021884]; UBE2I (BioGRID) [PMID 14578449, 30804502]; UBE2O (BioGRID) [PMID 36273042]; UBN1 (BioGRID) [PMID 30804502]; UBN2 (BioGRID) [PMID 30804502]; UBP1 (BioGRID) [PMID 30804502]; UBQLN1 (BioGRID) [PMID 27248496].
H4C8 interacts with UBQLN2 (BioGRID) [PMID 30442662]; UBQLN4 (BioGRID) [PMID 27248496, 30804502]; UBR7 (BioGRID) [PMID 30923315, 34786730]; UBTF (BioGRID) [PMID 30804502]; UCHL5 (BioGRID) [PMID 21800051, 30804502]; UFL1 (BioGRID) [PMID 32807901]; UHRF1 (BioGRID) [PMID 30804502]; UIMC1 (BioGRID) [PMID 30804502]; ULBP3 (BIND) [PMID 15688035]; UQCRH (BioGRID) [PMID 30804502]; URB1 (BIND/BioGRID) [PMID 15345777, 30804502]; URB1-AS1 (BIND) [PMID 15345777]; USF1 (BioGRID) [PMID 30804502]; USF2 (BioGRID) [PMID 30804502]; USF3 (IntAct/BioGRID) [PMID 30021884]; USP14 (BioGRID) [PMID 30425250]; USP15 (BioGRID) [PMID 31952546]; USP16 (BioGRID) [PMID 21090589]; USP18 (BioGRID) [PMID 29285303]; USP3 (BioGRID) [PMID 30804502]; USP36 (BioGRID) [PMID 30804502]; USP39 (BioGRID) [PMID 30804502]; USP42 (BioGRID) [PMID 30804502]; USP48 (BioGRID) [PMID 27248496, 33903120]; USP7 (BioGRID) [PMID 27248496, 30804502].
H4C8 interacts with UTP15 (IntAct/BioGRID) [PMID 30021884]; UTP18 (BioGRID) [PMID 30804502]; UTP20 (BioGRID) [PMID 30804502]; UTP4 (BioGRID) [PMID 30804502]; UTRN (BioGRID) [PMID 27248496]; VAMP5 (BioGRID) [PMID 30804502]; VAPA (BioGRID) [PMID 30804502, 35271311]; VAPB (BioGRID) [PMID 30804502]; VARS1 (BioGRID) [PMID 27248496]; VCAM1 (IntAct/BioGRID) [PMID 19738201, 22623428]; VCP (BioGRID) [PMID 35562734]; VCPIP1 (BioGRID) [PMID 30804502]; VEZF1 (BioGRID) [PMID 30804502]; VHL (BIND/BioGRID) [PMID 15688037, 22234250, 30804502]; VIM (BioGRID) [PMID 27248496, 30804502]; VIRMA (BioGRID) [PMID 29507755]; VKORC1 (BioGRID) [PMID 30804502]; VPS72 (IntAct/BioGRID) [PMID 24463511, 30804502]; VRK1 (BioGRID) [PMID 28927264]; VRK2 (BioGRID) [PMID 30804502]; VRK3 (BioGRID) [PMID 28927264, 30804502]; VWF (IntAct/BioGRID) [PMID 30021884]; WAC (BioGRID) [PMID 30804502]; WBP2 (BioGRID) [PMID 27578003]; WDR18 (BioGRID) [PMID 30804502].
H4C8 interacts with WDR19 (BIND) [PMID 15616580]; WDR3 (BioGRID) [PMID 30804502]; WDR33 (BioGRID) [PMID 30804502]; WDR36 (BioGRID) [PMID 30804502]; WDR4 (IntAct/DIP/BioGRID) [PMID 26751069]; WDR43 (BioGRID) [PMID 30804502]; WDR5 (BioGRID) [PMID 24360965, 30804502, 33022573]; WDR75 (BioGRID) [PMID 30804502]; WDR76 (BioGRID) [PMID 27248496, 30804502, 31353912]; WDR77 (IntAct/DIP) [PMID 20951943, 23071334, 26912361]; WDR82 (BioGRID) [PMID 27248496, 30804502]; WDR89 (BioGRID) [PMID 30804502]; WIZ (BioGRID) [PMID 27248496, 30804502, 33961781]; WNK1 (BIND) [PMID 15616580]; WRN (BioGRID) [PMID 30804502]; WRNIP1 (BIND) [PMID 15688035]; WTAP (IntAct/BioGRID) [PMID 29507755, 30804502]; WWP1 (BioGRID) [PMID 35264565]; WWP2 (BioGRID) [PMID 25071155, 31048545]; WWTR1 (BioGRID) [PMID 30804502]; XAB2 (BioGRID) [PMID 30804502]; XPC (IntAct/BioGRID) [PMID 27248496, 28514442, 30804502, 33961781]; XPO1 (BioGRID) [PMID 27248496]; XPO7 (BioGRID) [PMID 22863883]; XRCC1 (BioGRID) [PMID 30804502].
H4C8 interacts with XRCC4 (BioGRID) [PMID 35831314]; XRCC5 (IntAct/BioGRID) [PMID 24463511, 27248496, 30804502]; XRCC6 (IntAct/BioGRID) [PMID 24463511, 27248496, 30804502]; XRN2 (BioGRID) [PMID 30804502]; YAF2 (BioGRID) [PMID 30804502]; YAP1 (BioGRID) [PMID 27684187, 30804502, 31501420]; YARS1 (BioGRID) [PMID 27248496]; YBX1 (BioGRID) [PMID 27248496]; YBX3 (BioGRID) [PMID 35831314]; YEATS2 (BioGRID) [PMID 30804502]; YEATS4 (BioGRID) [PMID 30804502]; YIPF5 (BioGRID) [PMID 30804502]; YLPM1 (BioGRID) [PMID 30804502]; YTHDC1 (BioGRID) [PMID 30804502]; YWHAB (BioGRID) [PMID 27248496]; YWHAE (BioGRID) [PMID 19766566, 20462248]; YWHAG (IntAct) [PMID 32814053]; YWHAQ (BioGRID) [PMID 15161933, 20618440, 27248496]; YWHAZ (IntAct/BioGRID) [PMID 15161933, 19766566, 20618440, 27248496]; YY1 (IntAct/BioGRID) [PMID 30021884, 30804502]; ZBED4 (BioGRID) [PMID 30804502]; ZBTB14 (BioGRID) [PMID 30804502]; ZBTB17 (BioGRID) [PMID 30804502]; ZBTB20 (BioGRID) [PMID 30804502]; ZBTB39 (BioGRID) [PMID 30804502].
H4C8 interacts with ZBTB44 (BioGRID) [PMID 30804502]; ZBTB7A (BioGRID) [PMID 30804502]; ZBTB7B (BioGRID) [PMID 30804502]; ZC3H11A (BioGRID) [PMID 30804502]; ZC3H13 (BioGRID) [PMID 30804502]; ZC3H14 (BioGRID) [PMID 30804502]; ZC3H18 (IntAct/BioGRID) [PMID 29298432, 30804502]; ZC3H8 (BioGRID) [PMID 30804502]; ZC3HAV1 (BioGRID) [PMID 30804502]; ZCCHC7 (BioGRID) [PMID 30804502]; ZCCHC8 (BioGRID) [PMID 30804502]; ZFAT (BIND) [PMID 15765097]; ZFC3H1 (BioGRID) [PMID 30804502]; ZFP64 (BioGRID) [PMID 30804502]; ZFR (BioGRID) [PMID 27248496, 30804502]; ZFX (BioGRID) [PMID 30804502]; ZIC5 (BioGRID) [PMID 30804502]; ZKSCAN8 (BioGRID) [PMID 30804502]; ZMYM2 (BioGRID) [PMID 27248496, 30804502]; ZMYM3 (BioGRID) [PMID 27248496, 30804502]; ZMYM4 (BioGRID) [PMID 30804502]; ZMYND11 (BioGRID) [PMID 25593309, 35705031]; ZMYND8 (BioGRID) [PMID 25593309, 26655721, 27248496, 30804502, 31753913]; ZNF106 (BioGRID) [PMID 30804502]; ZNF146 (BioGRID) [PMID 30804502].
H4C8 interacts with ZNF148 (BioGRID) [PMID 30804502]; ZNF205 (BioGRID) [PMID 30804502]; ZNF219 (BioGRID) [PMID 30804502]; ZNF221 (BioGRID) [PMID 30804502]; ZNF276 (BioGRID) [PMID 30804502]; ZNF281 (BioGRID) [PMID 30804502]; ZNF318 (BioGRID) [PMID 30804502]; ZNF319 (BioGRID) [PMID 30804502]; ZNF326 (BioGRID) [PMID 30804502]; ZNF330 (BioGRID) [PMID 34079125]; ZNF395 (BioGRID) [PMID 30804502]; ZNF48 (BioGRID) [PMID 30804502]; ZNF512B (BioGRID) [PMID 30804502, 33961781]; ZNF598 (BioGRID) [PMID 28685749]; ZNF609 (BioGRID) [PMID 30804502]; ZNF629 (BioGRID) [PMID 30804502]; ZNF638 (BioGRID) [PMID 30804502]; ZNF644 (BioGRID) [PMID 30804502]; ZNF668 (BioGRID) [PMID 30804502]; ZNF687 (BioGRID) [PMID 30804502]; ZNF727 (BioGRID) [PMID 29104064]; ZNF740 (BioGRID) [PMID 30804502]; ZNF768 (BioGRID) [PMID 30804502]; ZNF845 (BioGRID) [PMID 30804502]; ZNHIT1 (BioGRID) [PMID 30804502].
H4C8 interacts with ZRANB1 (BioGRID) [PMID 35944360]; ZSCAN21 (BioGRID) [PMID 30804502]; ZSCAN29 (BioGRID) [PMID 30804502]; ZSCAN30 (BioGRID) [PMID 30804502]; ZSCAN5A (BioGRID) [PMID 30804502]; ZYX (BioGRID) [PMID 22863883]; ZZZ3 (BioGRID) [PMID 30804502].
H4C8 is affected by double-stranded DNA (IntAct) [PMID 14681455, 20498094, 21812398, 24311584, 26694698]; double-stranded DNA fragment (IntAct) [PMID 14681455, 18097444, 23324462].
H4C8 is in a complex with ASF1A (CORUM) [PMID 14718166, 22407294]; ASF1B (CORUM) [PMID 14718166]; CALM1 (CORUM) [PMID 16522924]; CALM2 (CORUM) [PMID 16522924]; CALM3 (CORUM) [PMID 16522924]; CALR (CORUM) [PMID 16522924]; CDAN1 (CORUM) [PMID 22407294]; CENPA (IntAct/CORUM) [PMID 14681455, 18097444, 21478274, 23324462, 27499292]; CENPB (CORUM) [PMID 27499292]; CENPC (CORUM) [PMID 27499292]; CENPH (CORUM) [PMID 27499292]; CENPI (CORUM) [PMID 27499292]; CENPL (CORUM) [PMID 27499292]; CENPN (CORUM) [PMID 27499292]; CENPT (CORUM) [PMID 27499292]; CHAF1A (CORUM) [PMID 14718166]; CHAF1B (CORUM) [PMID 14718166]; CREBBP (CORUM) [PMID 15607978]; DNTT (CORUM) [PMID 12786946]; DNTTIP2 (CORUM) [PMID 12786946]; EIF3L (CORUM) [PMID 16522924]; H2AC1 (CORUM) [PMID 27499292]; H2AC20 (CORUM) [PMID 12786946]; H2AC4 (IntAct) [PMID 14681455, 18097444, 20498094, 21812398, 23324462, 26694698]; H2AC8 (IntAct) [PMID 14681455, 18097444, 20498094, 21812398, 23324462, 26694698].
H4C8 is in a complex with H2AX (CORUM) [PMID 16522924]; H2AZ1 (IntAct) [PMID 14681455, 24311584]; H2AZ2 (IntAct) [PMID 14681455, 24311584]; H2BC11 (IntAct) [PMID 14681455, 18097444, 20498094, 21812398, 23324462, 24311584 and 1 more]; H2BC14 (CORUM) [PMID 16522924]; H2BC21 (CORUM) [PMID 12786946]; H2BC26 (CORUM) [PMID 16522924]; H2BC3 (CORUM) [PMID 16522924, 27499292]; H3-3A (CORUM) [PMID 14718166]; H3-3B (CORUM) [PMID 14718166]; H3-4 (IntAct) [PMID 14681455, 20498094]; H3C1 (IntAct/CORUM) [PMID 12786946, 14681455, 14718166, 15607978, 21812398, 22407294 and 2 more]; H3C10 (IntAct/CORUM) [PMID 12786946, 14681455, 14718166, 15607978, 21812398, 22407294 and 2 more]; H3C11 (IntAct/CORUM) [PMID 12786946, 14681455, 14718166, 15607978, 21812398, 22407294 and 2 more]; H3C12 (IntAct/CORUM) [PMID 12786946, 14681455, 14718166, 15607978, 21812398, 22407294 and 2 more]; H3C13 (IntAct) [PMID 14681455, 26694698]; H3C14 (IntAct) [PMID 14681455, 26694698]; H3C15 (IntAct) [PMID 14681455, 26694698]; H3C2 (IntAct/CORUM) [PMID 12786946, 14681455, 14718166, 15607978, 21812398, 22407294 and 2 more]; H3C3 (IntAct/CORUM) [PMID 12786946, 14681455, 14718166, 15607978, 21812398, 22407294 and 2 more]; H3C4 (IntAct/CORUM) [PMID 12786946, 14681455, 14718166, 15607978, 21812398, 22407294 and 2 more]; H3C6 (IntAct/CORUM) [PMID 12786946, 14681455, 14718166, 15607978, 21812398, 22407294 and 2 more]; H3C7 (IntAct/CORUM) [PMID 12786946, 14681455, 14718166, 15607978, 21812398, 22407294 and 2 more]; H3C8 (IntAct/CORUM) [PMID 12786946, 14681455, 14718166, 15607978, 21812398, 22407294 and 2 more]; HAT1 (CORUM) [PMID 14718166].
H4C8 is in a complex with HES1 (CORUM) [PMID 15607978]; HIRA (CORUM) [PMID 14718166]; HJURP (CORUM) [PMID 21478274, 27499292]; HNRNPR (CORUM) [PMID 16522924]; HSPA5 (CORUM) [PMID 16522924]; IPO4 (CORUM) [PMID 14718166, 22407294]; KAT2B (CORUM) [PMID 15607978]; MCM2 (CORUM) [PMID 26186914]; NASP (CORUM) [PMID 14718166]; NONO (CORUM) [PMID 15607978]; NPM1 (CORUM) [PMID 16522924]; PABPC1 (CORUM) [PMID 16522924]; PARP1 (CORUM) [PMID 15607978]; POLR2A (CORUM) [PMID 15607978]; PTCD3 (CORUM) [PMID 16522924]; RBBP4 (CORUM) [PMID 14718166]; RSF1 (CORUM) [PMID 27499292]; SRC (CORUM) [PMID 15607978]; SRSF1 (CORUM) [PMID 26186914]; SSB (CORUM) [PMID 16522924]; SSRP1 (CORUM) [PMID 16522924, 27499292]; SUPT16H (CORUM) [PMID 16522924, 27499292]; YBX3 (CORUM) [PMID 16522924].